Set: chromosome separation
Species: Homo sapiens
Database: Harmonizome dataset GO Biological Process Annotations 2015
Description: The cell cycle process in which paired chromosomes are detached from each other. Chromosome separation begins with the release of cohesin complexes from chromosomes; in budding yeast, this includes the cleavage of cohesin complexes along the chromosome arms, followed by the separation of the centromeric regions. Chromosome separation also includes formation of chromatid axes mediated by condensins, and ends with the disentangling of inter-sister catenation catalyzed by topoisomerase II (topo II). (Gene Ontology, GO_0051304)
Link: http://amigo.geneontology.org/amigo/term/GO:0051304
Set type: biological process

Genes (6):
- RECQL5 (RecQ like helicase 5)
- DIS3L2 (DIS3 like 3'-5' exoribonuclease 2)
- SMARCAD1 (SNF2 related chromatin remodeling ATPase with DExD box 1)
- TEX14 (testis expressed 14, intercellular bridge forming factor)
- TTK (TTK protein kinase)
- M1AP (meiosis 1 associated protein)
